GO term: cell wall macromolecule catabolic process
Species: Candidozyma auris
Database: Gene Ontology annotations
Description: The chemical reactions and pathways resulting in the breakdown of macromolecules that form part of a cell wall.
Identifier: GO:0016998
Synonyms: cellular cell wall macromolecule breakdown; cellular cell wall macromolecule catabolic process; cellular cell wall macromolecule catabolism; cellular cell wall macromolecule degradation
Parent terms: is a macromolecule catabolic process; is a cell wall macromolecule metabolic process
Aspect: biological process
Evidence codes: IEA electronic annotation

Genes annotated directly (3):
- CJI97_002300: acts upstream of or within, IEA
- CJI97_003554: acts upstream of or within, IEA
- CJI97_004920: acts upstream of or within, IEA
